Gene set: Lithocholic Acid
Species: Homo sapiens
Database: Harmonizome dataset CTD Gene-Chemical Interactions
Description: A monohydroxy-5beta-cholanic acid with a alpha-hydroxy substituent at position 3. It is a bile acid obtained from chenodeoxycholic acid by bacterial action. (Chemical Entities of Biological Interest Ontology, CHEBI_16325)
Link: http://ctdbase.org/detail.go?type=chem&acc=D008095
Set type: chemical
Association: gene-chemical associations by manual literature curation
Measurement: association by literature curation

Genes (118):
- GSK3B (glycogen synthase kinase 3 beta)
- CAMP (cathelicidin antimicrobial peptide)
- CASP3 (caspase 3)
- ST6GAL1 (ST6 beta-galactoside alpha-2,6-sialyltransferase 1)
- NR1I2 (nuclear receptor subfamily 1 group I member 2)
- VDR (vitamin D receptor)
- EPHA2 (EPH receptor A2)
- PXN (paxillin)
- RELA (RELA proto-oncogene, NF-kB subunit)
- MAP2K1 (mitogen-activated protein kinase kinase 1)
- LRP2 (LDL receptor related protein 2)
- MRAS (muscle RAS oncogene homolog)
- STIM1 (stromal interaction molecule 1)
- PRKCB (protein kinase C beta)
- ALB (albumin)
- ABCA1 (ATP binding cassette subfamily A member 1)
- ST3GAL3 (ST3 beta-galactoside alpha-2,3-sialyltransferase 3)
- SLCO1B1 (solute carrier organic anion transporter family member 1B1)
- BAX (BCL2 associated X, apoptosis regulator)
- ALPL (alkaline phosphatase, biomineralization associated)
- MCL1 (MCL1 apoptosis regulator, BCL2 family member)
- GCG (glucagon)
- KCNMB1 (potassium calcium-activated channel subfamily M regulatory beta subunit 1)
- AR (androgen receptor)
- MMP9 (matrix metallopeptidase 9)
- RANGAP1 (Ran GTPase activating protein 1)
- NR1H4 (nuclear receptor subfamily 1 group H member 4)
- AKR1C3 (aldo-keto reductase family 1 member C3)
- ABCC3 (ATP binding cassette subfamily C member 3)
- MMP2 (matrix metallopeptidase 2)
- EFNB2 (ephrin B2)
- GPT (glutamic--pyruvic transaminase)
- EPHB4 (EPH receptor B4)
- TGFB1 (transforming growth factor beta 1)
- GCLM (glutamate-cysteine ligase modifier subunit)
- GSS (glutathione synthetase)
- NFKBIA (NFKB inhibitor alpha)
- CXCL8 (C-X-C motif chemokine ligand 8)
- TRAP1 (TNF receptor associated protein 1)
- CYP3A4 (cytochrome P450 family 3 subfamily A member 4)
- CAV1 (caveolin 1)
- SULT2A1 (sulfotransferase family 2A member 1)
- CASP9 (caspase 9)
- NR1H3 (nuclear receptor subfamily 1 group H member 3)
- CYP2D6 (cytochrome P450 family 2 subfamily D member 6 (gene/pseudogene))
- RAB12 (RAB12, member RAS oncogene family)
- PPARA (peroxisome proliferator activated receptor alpha)
- EGF (epidermal growth factor)
- GCLC (glutamate-cysteine ligase catalytic subunit)
- ICAM1 (intercellular adhesion molecule 1)
- CASP8 (caspase 8)
- NFE2L2 (NFE2 like bZIP transcription factor 2)
- RAB3A (RAB3A, member RAS oncogene family)
- CYP1B1 (cytochrome P450 family 1 subfamily B member 1)
- PGK1 (phosphoglycerate kinase 1)
- AKR1C1 (aldo-keto reductase family 1 member C1)
- CYP1A2 (cytochrome P450 family 1 subfamily A member 2)
- ST3GAL4 (ST3 beta-galactoside alpha-2,3-sialyltransferase 4)
- SMAD3 (SMAD family member 3)
- RNH1 (ribonuclease/angiogenin inhibitor 1)
- GSTA1 (glutathione S-transferase alpha 1)
- AKR1C2 (aldo-keto reductase family 1 member C2)
- GSTM1 (glutathione S-transferase mu 1)
- BID (BH3 interacting domain death agonist)
- MAPK1 (mitogen-activated protein kinase 1)
- MAPK3 (mitogen-activated protein kinase 3)
- IL1B (interleukin 1 beta)
- RXRB (retinoid X receptor beta)
- CYP7A1 (cytochrome P450 family 7 subfamily A member 1)
- SCARB1 (scavenger receptor class B member 1)
- DIO2 (iodothyronine deiodinase 2)
- NR1I3 (nuclear receptor subfamily 1 group I member 3)
- ST3GAL1 (ST3 beta-galactoside alpha-2,3-sialyltransferase 1)
- HMOX1 (heme oxygenase 1)
- RXRA (retinoid X receptor alpha)
- GSTA3 (glutathione S-transferase alpha 3)
- BAK1 (BCL2 antagonist/killer 1)
- EFNA1 (ephrin A1)
- SLC10A1 (solute carrier family 10 member 1)
- NCOA1 (nuclear receptor coactivator 1)
- TXN (thioredoxin)
- DIO3 (iodothyronine deiodinase 3)
- BRCA2 (BRCA2 DNA repair associated)
- PTK2 (protein tyrosine kinase 2)
- HSPB1 (heat shock protein family B (small) member 1)
- POLB (DNA polymerase beta)
- CCT6A (chaperonin containing TCP1 subunit 6A)
- VCAM1 (vascular cell adhesion molecule 1)
- TXNRD1 (thioredoxin reductase 1)
- TNF (tumor necrosis factor)
- PARP1 (poly(ADP-ribose) polymerase 1)
- WDR1 (WD repeat domain 1)
- ABCC6 (ATP binding cassette subfamily C member 6)
- GSTM2 (glutathione S-transferase mu 2)
- NCOR1 (nuclear receptor corepressor 1)
- NCOR2 (nuclear receptor corepressor 2)
- MAFG (MAF bZIP transcription factor G)
- CYP2C9 (cytochrome P450 family 2 subfamily C member 9)
- FAS (Fas cell surface death receptor)
- ABCC4 (ATP binding cassette subfamily C member 4 (PEL blood group))
- CASP2 (caspase 2)
- CYP1A1 (cytochrome P450 family 1 subfamily A member 1)
- HR (HR lysine demethylase and nuclear receptor corepressor)
- ABCC2 (ATP binding cassette subfamily C member 2)
- ABCC1 (ATP binding cassette subfamily C member 1 (ABCC1 blood group))
- SLCO1B3 (solute carrier organic anion transporter family member 1B3)
- RAB3D (RAB3D, member RAS oncogene family)
- INS (insulin)
- MAF (MAF bZIP transcription factor)
- GPBAR1 (G protein-coupled bile acid receptor 1)
- ABCC5 (ATP binding cassette subfamily C member 5)
- KCNMA1 (potassium calcium-activated channel subfamily M alpha 1)
- ITGB1 (integrin subunit beta 1)
- CREB1 (cAMP responsive element binding protein 1)
- CYP2E1 (cytochrome P450 family 2 subfamily E member 1)
- CFL1 (cofilin 1)
- GNAT3 (G protein subunit alpha transducin 3)
- GSTA4 (glutathione S-transferase alpha 4)
